Phenotype: prominent nasal bridge
Species: Mus musculus
Database: Mouse Genome Informatics, Mammalian Phenotype annotations of single-gene genotypes
Description: anterior positioning of the saddle-shaped area that includes the nasal root and the lateral aspects of the nose in comparison to the usual positioning for age
Identifier: MP:0030037
Synonyms: elevated nasal bridge; high nasal bridge; prominent bridge of nose; prominent nasal root; protruding bridge of nose; protruding nasal bridge
Parent terms: is a abnormal nasal bridge morphology

Genes whose perturbation gives this phenotype (1):
- Idua (iduronidase, alpha-L): Idua<tm1Clk>/Idua<tm1Clk> PMID:9660052
